Organism: Rattus norvegicus
Source: Gene Ontology annotations
Aspect: biological process
Evidence codes: IEA electronic annotation; IMP mutant phenotype; ISO sequence orthology

Genes annotated directly (6):
- Esrra (estrogen related receptor, alpha): involved in, IMP PMID:20215575
- Opa1 (OPA1, mitochondrial dynamin like GTPase): involved in, IMP PMID:24085037
- C1qtnf9 (C1q and TNF related 9): acts upstream of or within, ISO
- Myo5a (myosin VA): involved in, IMP PMID:24478457
- Echdc3 (enoyl CoA hydratase domain containing 3): involved in, ISO
- Myo1c (myosin 1C): acts upstream of or within, ISO | involved in, IMP PMID:22918957; IEA

Further genes annotated to more specific terms (29):
- Adipor1 (adiponectin receptor 1)
- Agt (angiotensinogen)
- C1qtnf12 (C1q and TNF related 12)
- Ctsd (cathepsin D)
- Erfe (erythroferrone)
- Gkap1 (G kinase anchoring protein 1)
- Ide (insulin degrading enzyme)
- Igf2 (insulin-like growth factor 2)
- Ins2 (insulin 2)
- Irs1 (insulin receptor substrate 1)
- Lep (leptin)
- Marcks (myristoylated alanine rich protein kinase C substrate)
- Mfn2 (mitofusin 2)
- Nr1h4 (nuclear receptor subfamily 1, group H, member 4)
- Nucks1 (nuclear casein kinase and cyclin-dependent kinase substrate 1)
- Osbpl8 (oxysterol binding protein-like 8)
- Pak1 (p21 (RAC1) activated kinase 1)
- Prkcz (protein kinase C, zeta)
- Ptpn1 (protein tyrosine phosphatase, non-receptor type 1)
- Ptpn11 (protein tyrosine phosphatase, non-receptor type 11)
- Ptpn2 (protein tyrosine phosphatase, non-receptor type 2)
- Serpina12 (serpin family A member 12)
- Sirt1 (sirtuin 1)
- Snx5 (sorting nexin 5)
- Sorbs1 (sorbin and SH3 domain containing 1)
- Sorl1 (sortilin related receptor 1)
- Src (SRC proto-oncogene, non-receptor tyrosine kinase)
- Tsc2 (TSC complex subunit 2)
- Zbtb7b (zinc finger and BTB domain containing 7B)

GO term: positive regulation of cellular response to insulin stimulus
Any process that activates or increases the frequency, rate or extent of cellular response to insulin stimulus.
Identifier: GO:1900078
Synonyms: up regulation of cellular response to insulin stimulus; up-regulation of cellular response to insulin stimulus; upregulation of cellular response to insulin stimulus
Parent terms: is a positive regulation of cellular process; is a positive regulation of response to stimulus; is a regulation of cellular response to insulin stimulus
Regulates: positively regulates cellular response to insulin stimulus
Child terms with annotated genes: positive regulation of insulin receptor signaling pathway (30)
